UBA3 (Saccharomyces cerevisiae): relations recorded in curated interaction databases

UBA3 interacts with CCR4 (BioGRID) [PMID 29158339]; NAB2 (BioGRID) [PMID 19840948]; PRP19 (IntAct/BioGRID) [PMID 21386897]; SSA2 (IntAct) [PMID 19536198].